Organism: Homo sapiens
Source: Harmonizome dataset GO Biological Process Annotations 2015
Set type: biological process

Genes (12):
- EGR1 (early growth response 1)
- IL1R1 (interleukin 1 receptor type 1)
- IL36R (interleukin 36 receptor)
- IRAK1 (interleukin 1 receptor associated kinase 1)
- IRAK2 (interleukin 1 receptor associated kinase 2)
- IRAK3 (interleukin 1 receptor associated kinase 3)
- MAPK3 (mitogen-activated protein kinase 3)
- PLCB1 (phospholipase C beta 1)
- RPS6KA4 (ribosomal protein S6 kinase A4)
- RPS6KA5 (ribosomal protein S6 kinase A5)
- TNIP2 (TNFAIP3 interacting protein 2)
- TRAF6 (TNF receptor associated factor 6)

Gene list: interleukin-1-mediated signaling pathway
A series of molecular signals initiated by the binding of interleukin-1 to a receptor on the surface of a cell, and ending with regulation of a downstream cellular process, e.g. transcription. (Gene Ontology, GO_0070498)
Link: http://amigo.geneontology.org/amigo/term/GO:0070498
